Phenotype: embryonic dorsal vessel
Species: Drosophila melanogaster
Database: FlyBase phenotype annotations (phenotypic class, or the anatomical structure affected)
Identifier: FBbt:00005680
Parent terms: is a trunk mesoderm derivative; is a multicellular structure; part of circulatory system

Genes whose perturbation gives this phenotype (5):
- Cyp303a1 (Cytochrome P450 303a1): Cyp303a1<AS96> (late embryonic stage) PMID:31422152; Cyp303a1<ck1> (late embryonic stage) PMID:31422152
- Hmgcr (HMG Coenzyme A reductase): Hmgcr<clb1> PMID:16857902
- puc (puckered): puc<E69> PMID:12070098
- pyr (pyramus): pyr<18> PMID:19515694
- Ubx (Ultrabithorax): Ubx<9.22> PMID:12397110
